Organism: Rattus norvegicus
Source: Gene Ontology annotations
Aspect: biological process
Evidence codes: IBA biological aspect of ancestor; IEA electronic annotation; IMP mutant phenotype; ISO sequence orthology; ISS sequence or structural similarity

Genes annotated directly (9):
- Ppia (peptidylprolyl isomerase A): involved in, ISS; ISO
- Gata4 (GATA binding protein 4): acts upstream of, ISO
- Nfe2l2 (NFE2 like bZIP transcription factor 2): involved in, IEA; ISO
- Sod2 (superoxide dismutase 2): involved in, IEA; ISO
- Gpx1 (glutathione peroxidase 1): acts upstream of or within, ISO
- Nme5 (NME/NM23 family member 5): acts upstream of or within, ISO | involved in, IBA
- Park7 (Parkinsonism associated deglycase): acts upstream of, ISO
- Fyn (FYN proto-oncogene, Src family tyrosine kinase): involved in, IMP (has input Nox4; occurs in cardiac muscle cell) PMID:27525436
- Ppial4d (peptidylprolyl isomerase A (cyclophilin A)-like 4D): involved in, ISS; ISO

Genes annotated directly: involved in, ISO (8):
- Sirt1 (sirtuin 1)
- Mir29b1 (microRNA 29b-1)
- Hspb1 (heat shock protein family B (small) member 1)
- Bag5 (BAG cochaperone 5)
- Nol3 (nucleolar protein 3)
- Mapk7 (mitogen-activated protein kinase 7)
- Mir29b-3 (microRNA mir-29b-3)
- Mir29b2 (microRNA 29b-2)

Further genes annotated to more specific terms (20):
Atf4 Nono Rack1 Cpe Hif1a Fzd1 Ca3 Fbxo7 Fgf2 Prkn Il10 AABR07001519.1 Ctnnb1 Wnt1 Hsph1 Mir133a1 Pycr1 Pink1 Trap1 Akt1

GO term: negative regulation of oxidative stress-induced intrinsic apoptotic signaling pathway
Any process that stops, prevents or reduces the frequency, rate or extent of an oxidative stress-induced intrinsic apoptotic signaling pathway.
Identifier: GO:1902176
Synonyms: down regulation of intrinsic apoptotic signaling pathway in response to oxidative stress; down-regulation of intrinsic apoptotic signaling pathway in response to oxidative stress; downregulation of intrinsic apoptotic signaling pathway in response to oxidative stress; negative regulation of intrinsic apoptotic signaling pathway in response to oxidative stress
Parent terms: is a regulation of oxidative stress-induced intrinsic apoptotic signaling pathway; is a negative regulation of intrinsic apoptotic signaling pathway
Regulates: negatively regulates intrinsic apoptotic signaling pathway in response to oxidative stress
Child terms with annotated genes: negative regulation of oxidative stress-induced neuron intrinsic apoptotic signaling pathway (16); negative regulation of intrinsic apoptotic signaling pathway in response to hydrogen peroxide (8)
